Organism: Pseudomonas aeruginosa PAO1
Source: iModulonDB, dataset precise364
Method: independent component analysis of an RNA expression compendium
Expression variance explained: 0.47%

Member genes:
- oprH (PA1178): PhoP/Q and low Mg2+ inducible outer membrane protein H1 [Cell wall/membrane/envelope biogenesis]
- phoP (PA1179): two-component response regulator PhoP [Transcription]
- phoQ (PA1180): two-component sensor PhoQ [Signal transduction mechanisms]
- PA1343: hypothetical protein
- arnB (PA3552): UDP-4-amino-4-deoxy-L-arabinose--oxoglutarate aminotransferase [Cell wall/membrane/envelope biogenesis]
- arnC (PA3553): undecaprenyl-phosphate 4-deoxy-4-formamido-L-arabinose transferase [Cell wall/membrane/envelope biogenesis]
- arnA (PA3554): bifunctional UDP-glucuronic acid decarboxylase/UDP-4-amino-4-deoxy-L-arabinose formyltransferase [Lipid transport and metabolism]
- arnD (PA3555): 4-deoxy-4-formamido-L-arabinose-phosphoundecaprenol deformylase ArnD [Carbohydrate transport and metabolism]
- arnT (PA3556): 4-amino-4-deoxy-L-arabinose lipid A transferase [Cell wall/membrane/envelope biogenesis]
- arnE (PA3557): 4-amino-4-deoxy-L-arabinose-phosphoundecaprenol flippase subunit ArnE [Intracellular trafficking, secretion, and vesicular transport]
- arnF (PA3558): 4-amino-4-deoxy-L-arabinose-phosphoundecaprenol flippase subunit ArnF [Intracellular trafficking, secretion, and vesicular transport]
- PA3559: nucleotide sugar dehydrogenase [Cell wall/membrane/envelope biogenesis]
- PA4357: hypothetical protein [Transcription]
- PA4359: ferrous iron transporter A [Inorganic ion transport and metabolism]
- PA4782: hypothetical protein
- PA4773: hypothetical protein [Amino acid transport and metabolism]
- PA4774: hypothetical protein [Amino acid transport and metabolism]
- PA4775: hypothetical protein
- pmrA (PA4776): two-component regulator system response regulator PmrA [Signal transduction mechanisms]
- pmrB (PA4777): two-component regulator system signal sensor kinase PmrB [Signal transduction mechanisms]

iModulon: PmrA iModulon
Regulator: PmrA
Function: Polymyxins resistance
Category: Defense Mechanisms
Overlap with the known regulon: precision 35%, recall 100%
